Organism: Mus musculus
Source: TFLink, small- and large-scale evidence

Targets (3):
Ctnna3, Gata2, Ppp6r3

Transcription factor: Mnx1 (motor neuron and pancreas homeobox 1)
